Stat4 (signal transducer and activator of transcription 4)
Mus musculus, RegNetwork

Targets (498):
0610040F04Rik, 2500004C02Rik, 2610016A17Rik, 2810433D01Rik, 4732471J01Rik, 4921511C10Rik, 4921531C22Rik, 4930542C21Rik, A630012P03Rik, A630075F10Rik, Abcc4, Abi1, Acaa2, Actbl2, Adam29, Adamts1, Adamts12, Adgrl2, Aebp1, Alg14, Ambp, Amigo3, Angpt1, Ank3, Ankrd39,
Apbb1, Arf3, Arhgap36, Arhgap44, Arid4b, Arrdc5, Ascl3, Asph, Atp1b4, Atp5pd, Atxn7l2, Bcl2l12, Bclaf1, Bet1, Bhlhe22, Bik, Bmpr1b, Boc, Brat1, Btbd9, Cacna1d, Calb2, Cbl, Ccdc14, Ccl2,
Ccnd1, Ccnd2, Ccnd3, Cdk16, Cdkn2c, Cep15, Cep41, Cert1, Chst14, Cish, Clec1b, Cnot6, Coq8b, Cox5b, Cpeb4, Cpsf2, Crebbp, Crem, Cxcl14, Cxcl17, D730045A05Rik, Dact1, Dbp, Dclre1c, Dctn5,
Dda1, Ddx19b, Dennd4a, Dlx4os, Drc7, Dtx2, Edn2, Egr1, Ehmt2, Eif4e, Elmo1, Emilin1, Enpp2, Ep300, Epb41l1, Esco2, Etv3, Etv5, F9, Fam124a, Fat2, Fbxl9, Fcgr1, Fermt2, Fga,
G630025P09Rik, Gal3st1, Ganab, Gart, Gen1, Gfap, Glra2, Gltpd2, Glycam1, Gm10069, Gm14204, Gm15772, Gm15941, Gm4262, Gm8179, Gmppb, Gpr179, Gramd2a, Grhl1, Gsk3a, Gtf3c5, H6pd, Hace1, Hhatl, Hjv,
Homer2, Hook2, Hoxa2, Hoxb3, Hoxb4, Hoxb7, Hsd3b7, Id3, Ift80, Ikzf4, Il18bp, Ilk, Ints5, Irak4, Irf1, Irf2bp1, Irf9, Itih1, Itih4, Itpkc, Jade3, Jak1, Jak2, Jak3, Jun,
Kcnk6, Kcnq4, Kera, Kif4, Klf5, Lcmt2, Lmo1, Lpo, Lpp, Lppos, Lrp1b, Lrrc8b, Lta, Ly6h, Man1a, Map2k3, Map3k14, Mapk12, Marchf11, Masp2, Med24, Med9, Mir1193, Mir1197, Mir133c,
Mir145a, Mir146b, Mir154, Mir1895, Mir1904, Mir1907, Mir1956, Mir26b, Mir3064, Mir3081, Mir3089, Mir3099, Mir323, Mir329, Mir369, Mir377, Mir3964, Mir409, Mir410, Mir412, Mir451a, Mir466j, Mir467g, Mir494, Mir496a,
Mir5097, Mir5113, Mir5130, Mir541, Mir543, Mir6244, Mir6341, Mir6342, Mir6346, Mir6357, Mir6368, Mir6390, Mir666, Mir679, Mir682, Mir687, Mir706, Mir710, Mir711, Mir717, Mir758, Mir759, Mir873b, Mir92b, mmu-let-7b-3p,
mmu-let-7b-5p, mmu-let-7c-2-3p, mmu-let-7c-5p, mmu-miR-1193-3p, mmu-miR-1193-5p, mmu-miR-1197-3p, mmu-miR-1197-5p, mmu-miR-1251-3p, mmu-miR-1251-5p, mmu-miR-128-2-5p, mmu-miR-128-3p, mmu-miR-132-3p, mmu-miR-132-5p, mmu-miR-135a-1-3p, mmu-miR-135a-5p, mmu-miR-144-3p, mmu-miR-144-5p, mmu-miR-145a-3p, mmu-miR-145a-5p, mmu-miR-146b-3p, mmu-miR-146b-5p, mmu-miR-148b-3p, mmu-miR-148b-5p, mmu-miR-150-3p, mmu-miR-150-5p,
mmu-miR-154-3p, mmu-miR-154-5p, mmu-miR-15b-3p, mmu-miR-15b-5p, mmu-miR-16-2-3p, mmu-miR-16-5p, mmu-miR-181a-1-3p, mmu-miR-181a-5p, mmu-miR-181b-1-3p, mmu-miR-181b-5p, mmu-miR-183-3p, mmu-miR-183-5p, mmu-miR-1897-3p, mmu-miR-1897-5p, mmu-miR-1929-3p, mmu-miR-1929-5p, mmu-miR-1957b, mmu-miR-1966-3p, mmu-miR-1966-5p, mmu-miR-1b-3p, mmu-miR-1b-5p, mmu-miR-212-3p, mmu-miR-212-5p, mmu-miR-218-1-3p, mmu-miR-218-2-3p,
mmu-miR-218-5p, mmu-miR-26b-3p, mmu-miR-26b-5p, mmu-miR-297c-3p, mmu-miR-297c-5p, mmu-miR-3064-3p, mmu-miR-3064-5p, mmu-miR-3067-3p, mmu-miR-3067-5p, mmu-miR-3068-3p, mmu-miR-3068-5p, mmu-miR-3081-3p, mmu-miR-3081-5p, mmu-miR-3084-3p, mmu-miR-3084-5p, mmu-miR-3089-3p, mmu-miR-3089-5p, mmu-miR-3092-3p, mmu-miR-3092-5p, mmu-miR-3098-3p, mmu-miR-3098-5p, mmu-miR-3099-3p, mmu-miR-3099-5p, mmu-miR-3110-3p, mmu-miR-3110-5p,
mmu-miR-323-3p, mmu-miR-323-5p, mmu-miR-324-3p, mmu-miR-324-5p, mmu-miR-329-3p, mmu-miR-329-5p, mmu-miR-344f-3p, mmu-miR-344f-5p, mmu-miR-369-3p, mmu-miR-369-5p, mmu-miR-374c-3p, mmu-miR-374c-5p, mmu-miR-377-3p, mmu-miR-377-5p, mmu-miR-409-3p, mmu-miR-409-5p, mmu-miR-410-3p, mmu-miR-410-5p, mmu-miR-412-3p, mmu-miR-412-5p, mmu-miR-463-3p, mmu-miR-463-5p, mmu-miR-465a-3p, mmu-miR-465a-5p, mmu-miR-465b-3p,
mmu-miR-465b-5p, mmu-miR-466a-3p, mmu-miR-466a-5p, mmu-miR-466p-3p, mmu-miR-466p-5p, mmu-miR-467d-3p, mmu-miR-467d-5p, mmu-miR-467e-3p, mmu-miR-467e-5p, mmu-miR-483-3p, mmu-miR-483-5p, mmu-miR-494-3p, mmu-miR-494-5p, mmu-miR-496a-3p, mmu-miR-496a-5p, mmu-miR-541-3p, mmu-miR-541-5p, mmu-miR-543-3p, mmu-miR-543-5p, mmu-miR-551b-3p, mmu-miR-551b-5p, mmu-miR-5615-5p, mmu-miR-666-3p, mmu-miR-666-5p, mmu-miR-669a-3p,
mmu-miR-669a-5p, mmu-miR-669c-3p, mmu-miR-669c-5p, mmu-miR-679-3p, mmu-miR-679-5p, mmu-miR-692, mmu-miR-758-3p, mmu-miR-758-5p, mmu-miR-770-3p, mmu-miR-770-5p, mmu-miR-877-3p, mmu-miR-877-5p, mmu-miR-878-3p, mmu-miR-878-5p, mmu-miR-880-3p, mmu-miR-880-5p, mmu-miR-881-3p, mmu-miR-881-5p, mmu-miR-92b-3p, mmu-miR-92b-5p, mmu-miR-96-3p, mmu-miR-96-5p, Mnt, Mpped2, Mrpl10,
Mrpl34, Myc, Ncdn, Ndufs2, Nfe2, Noa1, Nop9, Nppc, Nptx2, Nt5c2, Orc4, Oscar, Osm, Oxa1l, Pcdhga3, Pcolce, Pcsk5, Pdcd4, Pdf, Pheta2, Pias1, Pias2, Pias3, Pias4, Pik3r5,
Pim1, Pitpnb, Pklr, Pla2g3, Plec, Pnkd, Pola1, Pold3, Polg2, Polr1a, Ppp2r3a, Prkd1, Prok1, Prpf4, Prph, Prss27, Psd, Psmd3, Ptges3l, Ptpn2, R3hdm2, Rab10, Rad54l2, Ranbp1, Rarg,
Rasa1, Rbis, Rdh1, Rgl3, Rgs20, Ripk1, Rit1, Rnf41, Rp1l1, Rpl26, Rras, Rreb1, Sarm1, Satb1, Scaf11, Sdhaf2, Serpini1, Sertad3, Shank2, Sim2, Slc13a1, Slc25a14, Slc26a6, Slc9a5, Slc9a6,
Sncb, Snord37, Socs1, Socs2, Socs3, Socs4, Socs5, Socs7, Sod1, Spef1, Sphk1, Spin4, Sptbn2, Ssbp4, Stat5a, Steap4, Sympk, Syt5, Syt6, Tal1, Tbx15, Tfap2c, Tgfb3, Thpo, Tlcd1,
Tmed2, Tmem253, Tmem43, Tmem60, Tmem74b, Tmprss13, Tnf, Trappc11, Trim10, Trim3, Txndc17, Tyk2, Usp6nl, Vasn, Vcan, Vip, Vrk1, Wnt5a, Wsb1, Zbtb3, Zfp566, Zfp689, Zpld1
